Organism: Homo sapiens
Source: miEAA, miRTarBase mature

microRNAs (2):
- hsa-miR-1228-3p
- hsa-miR-1-3p

microRNA set: CSNK2A2
